Sleep Apnea
Homo sapiens, Enrichr library GeDiPNet 2023

Set type: genes associated with a disease
Resource: http://gedipnet.bicnirrh.res.in/

Genes (128):
- NACC1 (nucleus accumbens associated 1)
- AHDC1 (AT-hook DNA binding motif containing 1)
- BCHE (butyrylcholinesterase)
- EDNRA (endothelin receptor type A)
- KMT2A (lysine methyltransferase 2A)
- MECP2 (methyl-CpG binding protein 2)
- P4HTM (prolyl 4-hydroxylase, transmembrane)
- BRAF (B-Raf proto-oncogene, serine/threonine kinase)
- NPAP1 (nuclear pore associated protein 1)
- PLCB1 (phospholipase C beta 1)
- COL4A1 (collagen type IV alpha 1 chain)
- GRIN2A (glutamate ionotropic receptor NMDA type subunit 2A)
- LINC02770 (long independently transcribed non-coding RNA 2770)
- GNE (glucosamine (UDP-N-acetyl)-2-epimerase/N-acetylmannosamine kinase)
- SCN8A (sodium voltage-gated channel alpha subunit 8)
- SLC52A2 (solute carrier family 52 member 2)
- MTOR (mechanistic target of rapamycin kinase)
- PRPS1 (phosphoribosyl pyrophosphate synthetase 1)
- DNA2 (DNA replication helicase/nuclease 2)
- TSEN54 (tRNA splicing endonuclease subunit 54)
- SLC52A3 (solute carrier family 52 member 3)
- PLCB4 (phospholipase C beta 4)
- CEP290 (centrosomal protein 290)
- GNPTAB (N-acetylglucosamine-1-phosphate transferase subunits alpha and beta)
- NFIX (nuclear factor I X)
- SRPX2 (sushi repeat containing protein X-linked 2)
- COL2A1 (collagen type II alpha 1 chain)
- NEFH (neurofilament heavy chain)
- EDN1 (endothelin 1)
- SNORD116-1 (small nucleolar RNA, C/D box 116-1)
- NALCN (sodium leak channel, non-selective)
- MAGEL2 (MAGE family member L2)
- FGFR3 (fibroblast growth factor receptor 3)
- H3-3A (H3.3 histone A)
- UNC80 (unc-80 subunit of NALCN channel complex)
- GNAI3 (G protein subunit alpha i3)
- LAMB2 (laminin subunit beta 2)
- HRAS (HRas proto-oncogene, GTPase)
- SLC5A7 (solute carrier family 5 member 7)
- ASXL2 (ASXL transcriptional regulator 2)
- GSN (gelsolin)
- SNHG14 (small nucleolar RNA host gene 14)
- PWRN1 (Prader-Willi region non-protein coding RNA 1)
- POGZ (pogo transposable element derived with ZNF domain)
- PSAP (prosaposin)
- CHAT (choline O-acetyltransferase)
- CISD2 (CDGSH iron sulfur domain 2)
- NDN (necdin, MAGE family member)
- VAMP1 (vesicle associated membrane protein 1)
- PCGF2 (polycomb group ring finger 2)
- FGFR2 (fibroblast growth factor receptor 2)
- GPR101 (G protein-coupled receptor 101)
- TRIM8 (tripartite motif containing 8)
- COL13A1 (collagen type XIII alpha 1 chain)
- TBR1 (T-box brain transcription factor 1)
- RUNX2 (RUNX family transcription factor 2)
- SLC25A1 (solute carrier family 25 member 1)
- WFS1 (wolframin ER transmembrane glycoprotein)
- SYT1 (synaptotagmin 1)
- COL6A1 (collagen type VI alpha 1 chain)
- SLC2A1 (solute carrier family 2 member 1)
- PWAR1 (Prader Willi/Angelman region RNA 1)
- MKRN3 (makorin ring finger protein 3)
- COQ2 (coenzyme Q2, polyprenyltransferase)
- BMP2 (bone morphogenetic protein 2)
- ARCN1 (archain 1 coat protein complex I subunit delta)
- RAI1 (retinoic acid induced 1)
- CCDC47 (coiled-coil domain containing 47)
- INPP5E (inositol polyphosphate-5-phosphatase E)
- CREBBP (CREB binding lysine acetyltransferase)
- LTBP3 (latent transforming growth factor beta binding protein 3)
- CTNNB1 (catenin beta 1)
- RPS6KA3 (ribosomal protein S6 kinase A3)
- PRPH (peripherin)
- CCDC162P (coiled-coil domain containing 162, pseudogene)
- ASCL1 (achaete-scute family bHLH transcription factor 1)
- MYO9A (myosin IXA)
- RPGRIP1L (RPGRIP1 like)
- SNORD115-1 (small nucleolar RNA, C/D box 115-1)
- AGRN (agrin)
- SMCO2 (single-pass membrane protein with coiled-coil domains 2)
- TSPYL1 (TSPY like 1)
- USP7 (ubiquitin specific peptidase 7)
- PEX11B (peroxisomal biogenesis factor 11 beta)
- COLQ (collagen like tail subunit of asymmetric acetylcholinesterase)
- SNAP25 (synaptosome associated protein 25)
- NGLY1 (N-glycanase 1)
- CDH4 (cadherin 4)
- LARP7 (La ribonucleoprotein 7, transcriptional regulator)
- AGTPBP1 (ATP/GTP binding carboxypeptidase 1)
- SYT2 (synaptotagmin 2)
- RET (ret proto-oncogene)
- FLCN (folliculin)
- IDUA (alpha-L-iduronidase)
- TCF4 (transcription factor 4)
- CACNA1A (calcium voltage-gated channel subunit alpha1 A)
- ASXL1 (ASXL transcriptional regulator 1)
- DKK1 (dickkopf Wnt signaling pathway inhibitor 1)
- DCTN1 (dynactin subunit 1)
- HERC2 (HECT and RLD domain containing E3 ubiquitin protein ligase 2)
- QRICH1 (glutamine rich 1)
- PTCH1 (patched 1)
- TWIST1 (twist family bHLH transcription factor 1)
- SH3BP2 (SH3 domain binding protein 2)
- MKRN3-AS1 (MKRN3 antisense RNA 1)
- TMEM216 (transmembrane protein 216)
- SELENON (selenoprotein N)
- AUTS2 (activator of transcription and developmental regulator AUTS2)
- AIP (AHR interacting HSP90 co-chaperone)
- NONO (non-POU domain containing octamer binding)
- SLC18A3 (solute carrier family 18 member A3)
- GABRG2 (gamma-aminobutyric acid type A receptor subunit gamma2)
- IDS (iduronate 2-sulfatase)
- AHI1 (Abelson helper integration site 1)
- SRCAP (Snf2 related CREBBP activator protein)
- SLC35A2 (solute carrier family 35 member A2)
- ARRB1 (arrestin beta 1)
- TECPR2 (tectonin beta-propeller repeat containing 2)
- TSPAN18 (tetraspanin 18)
- PHOX2B (paired like homeobox 2B)
- SOD1 (superoxide dismutase 1)
- WDR26 (WD repeat domain 26)
- EP300 (EP300 lysine acetyltransferase)
- NADK2 (NAD kinase 2, mitochondrial)
- COL3A1 (collagen type III alpha 1 chain)
- SNRPN (small nuclear ribonucleoprotein polypeptide N)
- NOTCH2 (notch receptor 2)
- TRPV4 (transient receptor potential cation channel subfamily V member 4)
